# Nonspecific interstitial pneumonia

Organism: Homo sapiens
Source: Enrichr library DisGeNET
Set type: genes associated with a disease
Resource: https://www.disgenet.org

Genes (13):
- CD163 (CD163 molecule)
- CCL7 (C-C motif chemokine ligand 7)
- FOXF1 (forkhead box F1)
- NR4A3 (nuclear receptor subfamily 4 group A member 3)
- COL1A1 (collagen type I alpha 1 chain)
- SERPINH1 (serpin family H member 1)
- SHH (sonic hedgehog signaling molecule)
- STX2 (syntaxin 2)
- SERPINE1 (serpin family E member 1)
- SFTPC (surfactant protein C)
- IFI44 (interferon induced protein 44)
- IL13 (interleukin 13)
- MUC5B (mucin 5B, oligomeric mucus/gel-forming)
